Organism: Gallus gallus
Source: miRDB v6.0
Method: targets predicted by MirTarget, scored from 50 to 100; a score above 80 is most likely real

Predicted targets, score 80 to 90 (113):
- ABHD18 (abhydrolase domain containing 18)
- ACSL6 (acyl-CoA synthetase long-chain family member 6)
- ALKAL2 (ALK and LTK ligand 2)
- ANKRD1 (ankyrin repeat domain 1)
- ANO6 (anoctamin 6)
- ARL11 (ADP ribosylation factor like GTPase 11)
- BBS9 (Bardet-Biedl syndrome 9)
- BEND4 (BEN domain containing 4)
- C11orf97 (chromosome 11 open reading frame 97)
- C1R (complement C1r)
- C6orf62 (C6orf62 homolog)
- CCDC149 (coiled-coil domain containing 149)
- CERT1 (ceramide transporter 1)
- CLOCK (clock circadian regulator)
- COL3A1 (collagen type III alpha 1 chain)
- CPSF4 (cleavage and polyadenylation specific factor 4)
- CREBBP (CREB binding protein)
- DACT1 (dishevelled binding antagonist of beta catenin 1)
- E4F1 (E4F transcription factor 1)
- EHMT1 (euchromatic histone lysine methyltransferase 1)
- EPHX3 (epoxide hydrolase 3)
- EVI2A (ecotropic viral integration site 2A)
- FAM151BL (family with sequence similarity 151 member B)
- FAM162B (family with sequence similarity 162 member B)
- FBLN5 (fibulin 5)
- FBXO5 (F-box protein 5)
- FHL2 (four and a half LIM domains 2)
- FLCN (folliculin)
- FRYL (FRY like transcription coactivator)
- GABRD (gamma-aminobutyric acid type A receptor delta subunit)
- GALC (galactosylceramidase)
- GAN (gigaxonin)
- GBE (globin E)
- GFRAL (GDNF family receptor alpha like)
- GID4 (GID complex subunit 4 homolog)
- GPN3 (GPN-loop GTPase 3)
- HAPLN1 (hyaluronan and proteoglycan link protein 1)
- HAVCR (hepatitis A virus cellular receptor homolog)
- HMGCLL1 (3-hydroxy-3-methylglutaryl-CoA lyase like 1)
- KAT2B (lysine acetyltransferase 2B)
- KBP (kainate binding protein)
- KCNK5 (potassium two pore domain channel subfamily K member 5)
- KDELC1 (KDEL motif containing 1)
- KDM8 (lysine demethylase 8)
- KIF2A (kinesin heavy chain member 2A)
- KLF12 (Kruppel-like factor 12)
- KLF4 (Kruppel like factor 4)
- LDLRAD1 (low density lipoprotein receptor class A domain containing 1)
- LDLRAD4 (low density lipoprotein receptor class A domain containing 4)
- LOC101749287 (uncharacterized LOC101749287)
- LOC107057175 (borealin-like)
- LRCH2 (leucine rich repeats and calponin homology domain containing 2)
- LRRC2 (leucine rich repeat containing 2)
- LYRM7 (LYR motif containing 7)
- MAGI3 (membrane associated guanylate kinase, WW and PDZ domain containing 3)
- MAP4K4 (mitogen-activated protein kinase kinase kinase kinase 4)
- MBNL1 (muscleblind like splicing regulator 1)
- MED31 (mediator complex subunit 31)
- MEP1B (meprin A subunit beta)
- MMD (monocyte to macrophage differentiation associated)
- MPC1L (mitochondrial pyruvate carrier 1-like)
- NCAM2 (neural cell adhesion molecule 2)
- NEURL1 (neuralized E3 ubiquitin protein ligase 1)
- NFASC (neurofascin)
- NLRC5 (NLR family CARD domain containing 5)
- NOD1 (nucleotide binding oligomerization domain containing 1)
- ONECUT2 (one cut homeobox 2)
- PANX2 (pannexin 2)
- PCMT1 (protein-L-isoaspartate (D-aspartate) O-methyltransferase)
- PDE6C (phosphodiesterase 6C)
- PEX11G (peroxisomal biogenesis factor 11 gamma)
- PHF14 (PHD finger protein 14)
- PHF5A (PHD finger protein 5A)
- PLAU (plasminogen activator, urokinase)
- PLXNA2 (plexin A2)
- PLXNB2 (plexin B2)
- POLR3G (RNA polymerase III subunit G)
- PPP1CB (protein phosphatase 1 catalytic subunit beta)
- PTP4A2 (protein tyrosine phosphatase 4A2)
- RAB30 (RAB30, member RAS oncogene family)
- RAD51B (RAD51 paralog B)
- RASSF2 (Ras association domain family member 2)
- RBM17 (RNA binding motif protein 17)
- RCAN3 (RCAN family member 3)
- RHBDD1 (rhomboid domain containing 1)
- RNF128 (ring finger protein 128, E3 ubiquitin protein ligase)
- SAP30 (Sin3A associated protein 30)
- SEC62 (SEC62 homolog, preprotein translocation factor)
- SELENOF (selenoprotein F)
- SEPTIN5 (septin 5)
- SLC10A7 (solute carrier family 10 member 7)
- SLC4A7 (solute carrier family 4 member 7)
- SLC8A3 (solute carrier family 8 member A3)
- SMPDL3B (sphingomyelin phosphodiesterase acid like 3B)
- SWAP70 (switching B cell complex subunit SWAP70)
- SYT13 (synaptotagmin 13)
- TBX15 (T-box transcription factor 15)
- TEK (TEK receptor tyrosine kinase)
- TGM3 (transglutaminase 3)
- THEMIS (thymocyte selection associated)
- TMEM74 (transmembrane protein 74)
- TRA2A (transformer 2 alpha homolog)
- TRPS1 (transcriptional repressor GATA binding 1)
- TSR3 (TSR3 ribosome maturation factor)
- TXNDC5 (thioredoxin domain containing 5)
- UNC5C (unc-5 netrin receptor C)
- UPF2 (UPF2 regulator of nonsense mediated mRNA decay)
- WBP1L (WW domain binding protein 1-like)
- WDR37 (WD repeat domain 37)
- WDR41 (WD repeat domain 41)
- WHSC1 (Wolf-Hirschhorn syndrome candidate 1)
- XKR6 (XK related 6)
- ZNF385B (zinc finger protein 385B)

Predicted targets, score 90 to 100 (35):
ABCG1 ADAMTS5 ARL14EP CNOT6L COL1A2 CREBRF FANCF FLRT3 FUT9 GABPB1 GABRA4 GRPEL1 HOXA7 KDM7A KLF7 Lnx2b LOC421195 LRRTM3 MAP3K15 NCOR1 PDE3B PDGFRA PPP1R2 PRDM6 PTPRK
RBMS3 SCD5 SPEF2 SPON2 ST3GAL5 STAG1 TGFBI TMEM200C TXLNB VGLL2

Transcript models since retired from RefSeq, score 80 or more (61):
XM_015297553, XM_420039, XM_015284116, XM_015273121, XM_015285499, XM_015277927, XM_015280597, XM_004938485, XM_004938492, XM_015284901, XM_015285501, XM_015291525, XM_015277636, XM_015292089, XM_015288926, XM_015281790, XM_015277635, XM_015288740, XM_015284456, XM_004938514, XM_015286003, XM_015288927, XM_015284454, XM_015277634, XM_415687,
XM_015294079, XM_015285500, XM_004937506, XM_015297600, XM_015275956, XM_004940899, XM_015297107, XM_015283950, XM_015285889, XM_015285997, XM_004938491, XM_015283951, XM_015291390, XM_015288648, XM_421732, XM_004949961, XM_015286004, XM_015277926, XM_015283042, XM_004938487, XM_015276480, XM_015280395, XM_015284009, XM_004939926, XM_015285083,
XM_416886, XM_004938484, XM_015286007, XM_015288097, XM_015294493, XM_015284453, XM_015285396, XM_015276619, XM_015287355, XM_015285890, XM_416924

microRNA: gga-miR-1798-3p
